Organism: Mus musculus
Source: Gene Ontology annotations
Aspect: molecular function
Evidence codes: IBA biological aspect of ancestor; IEA electronic annotation; ISO sequence orthology; ISS sequence or structural similarity

Genes annotated directly (7):
- Atg14 (autophagy related 14): enables, IBA
- Agap2 (ArfGAP with GTPase domain, ankyrin repeat and PH domain 2): enables, ISO
- Rara (retinoic acid receptor, alpha): enables, ISO
- Wdr81 (WD repeat domain 81): enables, IBA
- Pik3r1 (phosphoinositide-3-kinase regulatory subunit 1): enables, ISS; IEA; ISO
- Klf4 (Kruppel-like transcription factor 4 (gut)): enables, ISO; IEA
- Wdr91 (WD repeat domain 91): enables, IBA

Further genes annotated to more specific terms (11):
Prkd1 Pik3ip1 Irs4 Washc1 Lyn Irs3 Rubcn Irs2 Sh3glb1 Trim27 Irs1

GO term: phosphatidylinositol 3-kinase regulator activity
Modulates the activity of a phosphatidylinositol 3-kinase (PI3K). Regulatory subunits can link a PI3K catalytic subunit to upstream signaling events and help position the catalytic subunits close to their lipid substrates.
Identifier: GO:0035014
Synonyms: phosphoinositide 3-kinase regulator activity; PI3K regulator activity
Parent terms: is a kinase regulator activity
Child terms with annotated genes: phosphatidylinositol 3-kinase activator activity (7); phosphatidylinositol 3-kinase inhibitor activity (7)
